Organism: Caenorhabditis elegans
Source: Alliance of Genome Resources disease annotations
Evidence codes: IEA electronic annotation

Associated genes (5):
- lgc-37 (Ligand-Gated ion Channel): implicated via orthology, IEA based on Gabra6 (Rno)
- ntr-2 (Nematocin receptor 2): marker via orthology, IEA based on AVPR1B (Hsa)
- ntr-1 (G-protein coupled receptors family 1 profile domain-containing protein;Nematocin receptor 1): marker via orthology, IEA based on AVPR1B (Hsa)
- lgc-36 (Ligand-Gated ion Channel): implicated via orthology, IEA based on Gabra6 (Rno)
- kin-2 (cAMP-dependent protein kinase regulatory subunit): implicated via orthology, IEA based on PRKAR1A (Hsa)

Further genes annotated to more specific terms (26):
asp-1, asp-12, asp-15, asp-16, asp-17, asp-18, asp-3, asp-4, asp-5, asp-7, cca-1, clh-2, clh-3, clh-4, dop-2, gsa-1, irk-1, irk-2, irk-3, lsd-1, nkcc-1, spr-5, srp-6, srp-7, srp-8,
T28F4.4

Disease: adrenal gland hyperfunction
Excess production of ADRENAL CORTEX HORMONES such as ALDOSTERONE; HYDROCORTISONE; DEHYDROEPIANDROSTERONE; and/or ANDROSTENEDIONE. Hyperadrenal syndromes include CUSHING SYNDROME; HYPERALDOSTERONISM; and VIRILISM.
Identifier: DOID:3947
Synonyms: adrenocortical hyperfunction; Hyperadrenalism; Hyperadrenocorticism; hypercorticism; hypercortisolism
Parent terms: is a adrenal cortex disease
Child terms with annotated genes: primary hyperaldosteronism (26); Cushing Syndrome (2)
